CD4 T cell, palatine tonsil.copy
Homo sapiens, Human Reference Atlas ASCT+B tables

Located in: diffuse lymphoid tissue; tonsil T cell zone; tonsil secondary follicle; germinal center; tonsil germinal center
Organ: palatine tonsil.copy

Protein markers (2):
CD3 CD4
